Organism: Homo sapiens
Source: Harmonizome dataset GO Biological Process Annotations 2025
Set type: biological process
Association: gene-biological process associations from curated gene annotations
Measurement: association by literature curation

Genes (13):
- TIMM22 (translocase of inner mitochondrial membrane 22)
- TIMM29 (translocase of inner mitochondrial membrane 29)
- TIMM10 (translocase of inner mitochondrial membrane 10)
- TIMM13 (translocase of inner mitochondrial membrane 13)
- TOMM70 (translocase of outer mitochondrial membrane 70)
- AGK (acylglycerol kinase)
- ROMO1 (reactive oxygen species modulator 1)
- TIMM8A (translocase of inner mitochondrial membrane 8A)
- TIMM10B (translocase of inner mitochondrial membrane 10B)
- TIMM8B (translocase of inner mitochondrial membrane 8 homolog B)
- NDUFA13 (NADH:ubiquinone oxidoreductase subunit A13)
- TIMM9 (translocase of inner mitochondrial membrane 9)
- TRMT10B (tRNA methyltransferase 10B)

Gene set: protein insertion into mitochondrial inner membrane
Link: http://amigo.geneontology.org/amigo/term/GO:0045039
